Organism: Homo sapiens
Source: Harmonizome dataset GO Molecular Function Annotations 2015
Set type: molecular function

Genes (8):
GUCA1A, GUCA1B, GUCA1C, GUCA2A, GUCA2B, NHERF4, RCVRN, RUNDC3A

Gene set: guanylate cyclase regulator activity
Modulates the activity of guanylate cyclase. (Gene Ontology, GO_0030249)
Link: http://amigo.geneontology.org/amigo/term/GO:0030249
